ZFY (zinc finger protein Y-linked)
Homo sapiens, ChEA3, GTEx co-expression library

Content: the 300 genes whose expression follows the factor's most closely across GTEx samples

Co-expressed genes (300):
UTY, DDX3Y, RPS4Y1, USP9Y, TTTY15, KDM5D, TXLNGY, XIST, EIF1AY, TTTY10, TMSB4Y, NLGN4Y, PRKY, TSIX, TBL1Y, KDM5C, LINC00278, JPX, ZFY-AS1, KDM6A, ZRSR2, RBM41, ESCO1, RPS4X, SRY,
ASXL2, KRR1, ZNF507, DNAJC24, UBE3C, ERCC4, MED13, CDC27, MED1, ZNF778, MCPH1, PCGF6, KLHL20, ALKBH8, ZSCAN21, THAP1, CUL2, TBCCD1, SYNJ2BP, SPRTN, NEDD1, DNAJC21, ZNF570, RBM27, SRFBP1,
DNAAF10, DHX29, TSR1, AP4E1, WAPL, ZNF35, TRMT5, CPSF2, RAD23B, ZNF197, ATF1, ZCCHC4, MED7, ZBED1, EIF2S1, KPNA3, APOOL, DNAAF2, POLK, TNPO1, SENP8, ICE1, GTF2H1, MYNN, C10orf88,
MTNAP1, ZCCHC10, KTN1, GTPBP8, CDV3, CSDE1, ERCC8, FAM114A2, ZNF567, HSFY2, OTUD4, THUMPD3, TRAPPC2, MTREX, CASP8AP2, KLHL27, KLHL11, EIF1AX, YTHDF3, TRIM32, PAIP1, HCFC2, ZNF790, RIOK2, ZNF805,
GTF2E1, ALG11, TPP2, WDR3, TMEM202-AS1, NAA15, USF3, TLK2, NUFIP1, POLR1B, FANCM, PYROXD1, UBE3A, PEX13, CEP20, POLR2D, NAA30, ANAPC10, STYX, TFAM, PRKAR2A, BLTP3A, GOLGA5, FYTTD1, CEBPZ,
NUP88, ZFX, RWDD2B, RNASEH1, DCAF10, TIMM23B, CHAMP1, USP25, ZNF148, ZRANB3, ZBTB38, PHOSPHO2, NOL11, IPO11, NUDCD1, NAA35, CUL5, CENPL, ZNF565, MRPL36, LTN1, AIMP2, FERRY3, NOL10, ESF1,
TRIP11, ZKSCAN2, ZSCAN20, NAA50, ZNF644, TRMT10A, YME1L1, ZNF41, RAD1, EFR3A, NFATC3, CEP350, MTDH, ABCB10, ZNF573, ANKRD28, THAP6, RRAS2, UTP23, KPNA4, CUL4A, ZNF280C, COA7, THRAP3, QNG1,
SYNCRIP, UPF2, BTBD7, ZNF879, TYW2, HSPA14, ZNF383, NR2C2, GPN3, GSTCD, POLR1F, ZNF322, SLAIN2, ZFAND6, ZBTB35, DESI2, JRKL, SETD2, TBK1, RNF6, ZNF84, POLR2B, ZKSCAN5, ZBTB6, AGPS,
SHQ1, DIS3, PURA, HOXC8, PPP2R5E, SEC23IP, SDAD1, TAF5, GOLGA4, ABRAXAS2, HMGN3-AS1, WDCP, SDAD1P1, ZNF614, ZCWPW2, KANSL2, MOCS3, NRIP1, RPAP3, UBFD1, TTC33, LYSMD3, ZC3HC1, SCAF11, CNOT7,
USP38, CDC73, TOPORS, SLC25A46, TXNRD3, URB2, METTL15, MEMO1, USP34, SETD7, RRP15, GID4, DNAJC2, ZNF420, PBRM1, ATE1, EIF3A, TFB2M, ZNG1B, ZBTB2, GEMIN8, DCUN1D5, ZNF518B, RC3H2, NOC3L,
TASOR2, CDC5L, TMF1, EIF4G1, USP37, GEMIN2, KIAA0586, TTF1, RPP38, LCORL, ZSCAN29, STRN3, SMG1P6, ZNF264, GYG2P1, PHF20, NANP, PRPF18, C4orf36, MED20, KPNA1, UBXN2A, USP14, PPP3CC, RXYLT1,
ZNF543, EEA1, TIPIN, TGS1, FXR1, COA8, SRSF10, PDCD2L, GART, GFM1, TAF2, ATP23, KRIT1, PALB2, USP16, CHRAC1, TRIP12, CFAP97, CEP57L1, HOXC10, ZNF79, TRMT1L, VPS37A, FASTKD2, NUP153
